# kinetochore assembly

Organism: Caenorhabditis elegans
Source: Gene Ontology annotations
Aspect: biological process
Evidence codes: IBA biological aspect of ancestor; IDA direct assay; IEA electronic annotation; IMP mutant phenotype

The aggregation, arrangement and bonding together of a set of components to form the kinetochore, a multisubunit complex that is located at the centromeric region of DNA and provides an attachment point for the spindle microtubules.

Genes annotated directly (10):
- F35H10.5 (Centromere protein X): involved in, IEA
- hcp-1 (HoloCentric chromosome binding Protein): involved in, IMP PMID:10545493
- hcp-3 (Histone H3-like centromeric protein hcp-3): involved in, IMP PMID:10524621; IDA (happens during mitotic cell cycle; happens during WBls:0000006) PMID:11402065; IBA
- hcp-4 (HoloCentric chromosome binding Protein): involved in, IMP PMID:11402064; IDA (happens during mitotic cell cycle; happens during WBls:0000006) PMID:11402065
- kbp-1 (KNL (kinetochore null) Binding Protein): involved in, IMP PMID:15371340
- kbp-2 (Mediator of RNA polymerase II transcription subunit 21): involved in, IMP PMID:15371340
- knl-1 (Outer kinetochore KNL1 complex subunit knl-1): involved in, IDA PMID:14522947; IDA PMID:15371340
- knl-3 (Kinetochore NuLl): involved in, IMP PMID:15371340
- mis-12 (uncharacterized protein): involved in, IMP PMID:15371340
- npp-5 (Nuclear pore complex protein 5): involved in, IMP PMID:22238360

Genes annotated directly: involved in, IBA (8):
- cpar-1 (Histone H3-like centromeric protein cpar-1)
- F20D6.9 (Histone H2A/H2B/H3 domain-containing protein)
- his-69 (Putative histone H3.3-like type 3)
- his-70 (Histone H3.3-like type 1)
- his-71 (Histone H3.3 type 1)
- his-72 (Histone H3.3 type 2)
- his-74 (Histone H3.3-like type 2)
- ZC155.2 (Histone H2A/H2B/H3 domain-containing protein)

Further genes annotated to more specific terms (6):
bub-1, nasp-1, nasp-2, ndc-80, rod-1, zwl-1

Identifier: GO:0051382
Parent terms: is a kinetochore organization; is a protein-containing complex assembly; is a membraneless organelle assembly
Child terms with annotated genes: CENP-A containing chromatin assembly (2); protein localization to kinetochore involved in kinetochore assembly (5)
